microRNA set: SMC1A
Species: Homo sapiens
Database: miEAA, NPInter mature

microRNAs (52):
- hsa-miR-127-3p
- hsa-miR-1287-5p
- hsa-miR-129-2-3p
- hsa-miR-1306-3p
- hsa-miR-149-3p
- hsa-miR-15b-3p
- hsa-miR-181c-3p
- hsa-miR-18a-3p
- hsa-miR-200b-3p
- hsa-miR-200c-3p
- hsa-miR-202-3p
- hsa-miR-216a-3p
- hsa-miR-27b-3p
- hsa-miR-296-3p
- hsa-miR-30c-1-3p
- hsa-miR-3157-5p
- hsa-miR-323b-3p
- hsa-miR-328-3p
- hsa-miR-339-5p
- hsa-miR-365a-3p
- hsa-miR-365b-3p
- hsa-miR-3681-3p
- hsa-miR-370-3p
- hsa-miR-383-5p
- hsa-miR-429
- hsa-miR-4323
- hsa-miR-4326
- hsa-miR-4458
- hsa-miR-4500
- hsa-miR-450b-3p
- hsa-miR-485-3p
- hsa-miR-489-3p
- hsa-miR-493-5p
- hsa-miR-500a-3p
- hsa-miR-501-3p
- hsa-miR-515-3p
- hsa-miR-519e-3p
- hsa-miR-520a-3p
- hsa-miR-525-3p
- hsa-miR-532-3p
- hsa-miR-548k
- hsa-miR-601
- hsa-miR-613
- hsa-miR-615-3p
- hsa-miR-625-3p
- hsa-miR-641
- hsa-miR-663b
- hsa-miR-665
- hsa-miR-744-3p
- hsa-miR-877-3p
- hsa-miR-93-3p
- hsa-miR-98-5p
